phagophore assembly site
Homo sapiens, miEAA, miRPathDB GO Cellular component mature

microRNAs (11):
- hsa-miR-103a-3p
- hsa-miR-106b-5p
- hsa-miR-16-5p
- hsa-miR-19a-3p
- hsa-miR-19b-3p
- hsa-miR-20a-5p
- hsa-miR-20b-5p
- hsa-miR-30d-5p
- hsa-miR-423-5p
- hsa-miR-519d-3p
- hsa-miR-6835-5p
